Set: HP_SPARSE_LATERAL_EYEBROW
Species: Homo sapiens
Database: MSigDB 2026.2.Hs, Human Phenotype Ontology
Description: Sparse lateral eyebrow. Decreased density/number and/or decreased diameter of lateral eyebrow hairs. [https://orcid.org/0000-0002-0736-9199]
Exact source: HP:0005338

Members (36):
ATR, CDC42BPB, COG6, DONSON, EDARADD, H4C5, HEPHL1, HNRNPK, IRX5, KAT5, KDF1, KDM6A, KMT2D, KMT5B, KRT25, KRT71, KRT74, LIPH, LMBRD2, LPAR6, MAN1B1, MESD, NECTIN1, PIGK, PIGL,
PLXNA1, PPP1CB, PQBP1, PURA, TBX3, TRPS1, TSHZ3, TWIST2, USB1, WDR26, WLS
